Organism: Homo sapiens
Source: miEAA, NPInter mature

microRNAs (7):
- hsa-miR-151a-3p
- hsa-miR-151b
- hsa-miR-4320
- hsa-miR-580-3p
- hsa-miR-581
- hsa-miR-592
- hsa-miR-599

microRNA set: ZNF250
